Organism: Saccharomyces cerevisiae S288C
Source: Alliance of Genome Resources disease annotations
Evidence codes: IEA electronic annotation

Associated genes (1):
- COQ9 (ubiquinone biosynthesis protein COQ9): implicated via orthology, IEA based on COQ9 (Hsa)

Disease: primary coenzyme Q10 deficiency 5
A primary coenzyme Q10 deficiency that has material basis in an autosomal recessive mutation of the COQ9 gene on chromosome 16q21.
Identifier: DOID:0070242
Synonyms: COQ10D5; COQ9-RELATED CONDITION; COQ9-RELATED DISORDERS; encephalopathy-hypertrophic cardiomyopathy-renal tubular disease syndrome; ORDO:319678
Parent terms: is a coenzyme Q10 deficiency disease
